THRB (thyroid hormone receptor beta)
Homo sapiens, ChEA3 tissue library, lymphatic

Content: genes co-expressed with the factor in samples of this tissue

Co-expressed genes (300):
TTC8 CMTM4 RPL31P20 PCDHB4 MSX2 ARL1 EXPH5 AOPEP RP11-255H23.2 CIMAP3 CAB39L CDS1 PLCB4 BMPR1A NDUFS5P1 MTMR11 CNTN3 IRX2-DT GUCY1A1 LPP CHMP2B GATA2 TPD52L1 APCDD1 RERG
ZNF663P DMKN MTND1P21 CKB GABRE ARHGAP6 ZNF334 ASAH1 ASB5 KLF11 SPECC1 FXYD3 STK3 LYNX1 RHOU MPP7 TEF MAP7 MPZL2 CLDN4 NET1 EMX2 GRHL1 RP11-191L9.5 GRHL2
KCND3 FARP1 TPM1 AP1M2 PPM1H PLPP1 OR10D3 SHROOM3 NTSR2 SCOC RBBP8NL GARNL3 RP1-206D15.5 PTGFR PTPN21 FLRT3 CKMT2 PTPN3 LRATD1 SPATA7 SLC52A3 FAM13A LMBRD1 FOXO3 EMC2
MLF1 TFAP2C RP11-34P1.2 WASL FXYD1 ANKRD34C PCP4L1 CPQ ERBB3 HIBADH DSG2 SOWAHB USP53 FHL2 TSC22D1 CARMIL1 DAB1 CYP4Z1 RALYL SLC9A2 RPL7L1P2 HOXC13 CTAGE3P TMBIM1 PRUNE2
SETD7 RNF180 LAMA3 DSC2 HGF NMNAT2 POTEF NECTIN4 GPRIN2 BNIP3P39 CTSK HID1 NEBL BORCS7 ANGPTL1 EDIL3 EPPK1 SFRP1 TBX3 CDK15 MYRIP PCDHB5 GPAM UGGT2 EPS8
LRP11 OSBPL1A ISM1 SPINT1 DSTN RDH11 PRR15L FGD4 PROM2 SNX33 PPL PPP1R12B KCTD3 OSR2 TMC4 ITGA8 OR13K1P ZNF812P PALLD SPATA6 NUDT12 SOX13 PRAC2 FBXO16 TPST1
EMP2 FAT1 OTUD7B OR7E91P FCHO2 TBL1XR1 MYO5C OR8F1P PLN ZNF728 TCEAL1 PDLIM3 NPY4R2 AADAT SCIN IMMP2L PTCHD1 DLX6 DNAJC18 FERMT1 SBSPON TTLL7 SLMAP PNCK TMEM50B
PRELP LPAR1 RPL12P20 PPP1R3C IDH1 CC2D2A ADGRA3 PARM1 KLF4 RP11-30B1.1 GSC CPM TMOD1 OR8B9P SNTG2 CPE PATJ LNX1 AMIGO2 CDC50B TEAD3 PFKFB2 OR8D1 GPER1 CFAP52
LGALSL KRT8 RPL7P39 PTPRM MFAP5 LGI3 EDA OR8A2P PLA2G4A CYP4Z2P NIPSNAP2 PPM1E ITGB4 RP11-32B5.1 EHF NDN PPP1R14C LUM LRIG3 CAP2 CPED1 TOM1L2 USP54 GAREM1 CCDC3
ACTA2 SNRPGP2 C1orf21 TUBAL3 TMEM100 LDOC1 OLFML2B MTCO3P2 BICDL2 HIGD1A KCNMB1 KB-1562D12.2 KCNS3 LIN7A CLDN7 EEF1A1P30 RP11-973N13.2 HOXC6 CLDN12 RP11-299A16.1 GUCY1B1 FMOD MAOA MYLK WWP1
HTR2B IRAG1 GRHL3 CALD1 RP11-22C11.1 SERPINI1 KB-1562D12.3 NIPAL2 PDE1A PRKAA2 RP11-136C24.1 AGTR1 GULP1 DNALI1 EFHD1 NHS OR8B4 DPYSL3 SORBS1 ACKR2 SULF1 AC003682.17 CASQ2 TMEM47 GSTM3
RP11-136C24.3 NEDD4L ECM2 ARFGEF3 ELOVL7 ATP6V1E1 AC091492.2 PCDHB2 RP11-145O15.2 GJA6P SLC44A4 GASK1A ESRP1 IFT74 ARHGAP20 CHMP3 RP11-691F15.1 GLT8D2 FOXA1 GFPT1 PDE5A SLC11A2 EGFR MGST2 PCDHB16
